Organism: Homo sapiens
Source: RegNetwork

Targets (4):
EWSR1 SMAD5 UBE2V2 CGGBP1

Regulator: SUV39H2 (SUV39H2 histone lysine methyltransferase)
